Organism: Mus musculus
Source: MSigDB 2026.2.Mm, GO biological process

Members (38):
Adcy7, Ccl7, Cybb, Dnmt3a, Drd2, Glra1, Glra2, Glra3, Hoxa1, Itpr2, Kcnmb1, Mir10a, Mir10b, Mir145a, Mir152, Mir154, Mir200a, Mir296, Mir29c, Mir30a, Mir30e, Mir339, Mir362, Mir496a, Mir9-1,
Mir9-2, Mir9-3, Ncam1, Oprl1, Pnoc, Prkaa1, Prkce, Pten, Rps6, Slc23a2, Sod2, Spi1, Trp53inp1

Set: GOBP_CELLULAR_RESPONSE_TO_ETHANOL
cellular response to ethanol
Exact source: GO:0071361
